positive regulation of G protein-coupled receptor signaling pathway
Bos taurus, Gene Ontology annotations

Any process that activates or increases the frequency, rate or extent of G protein-coupled receptor signaling pathway activity.

Identifier: GO:0045745
Synonyms: positive regulation of G protein coupled receptor protein signaling pathway; positive regulation of G protein coupled receptor protein signalling pathway; positive regulation of G-protein coupled receptor protein signaling pathway; positive regulation of G-protein coupled receptor protein signalling pathway; positive regulation of G-protein-coupled receptor protein signaling pathway; positive regulation of G-protein-coupled receptor protein signalling pathway
Parent terms: is a regulation of G protein-coupled receptor signaling pathway; is a positive regulation of signal transduction
Regulates: positively regulates G protein-coupled receptor signaling pathway
Child terms with annotated genes: positive regulation of dopamine receptor signaling pathway (4); positive regulation of adenosine receptor signaling pathway (1); positive regulation of adenylate cyclase-activating G protein-coupled receptor signaling pathway (4); positive regulation of phospholipase C-activating G protein-coupled receptor signaling pathway (2)
Aspect: biological process
Evidence codes: IBA biological aspect of ancestor; IEA electronic annotation; IMP mutant phenotype; ISS sequence or structural similarity

Genes annotated directly (6):
- C3 (complement C3): involved in, ISS; IEA
- GHRH (growth hormone releasing hormone): involved in, IMP PMID:3131169
- INSL5 (insulin like 5): involved in, IBA
- PDE6G (phosphodiesterase 6G): involved in, IBA
- PDE6H (phosphodiesterase 6H): involved in, IBA
- SLC39A14 (solute carrier family 39 member 14): involved in, ISS

Genes annotated directly: involved in, IEA (6):
CCL5 GAS2L2 GPER1 KLK5 KLK6 RLN3

Further genes annotated to more specific terms (11):
- ACP3 (acid phosphatase 3)
- CAV2 (caveolin 2)
- GRP (gastrin releasing peptide)
- LRRK2 (leucine rich repeat kinase 2)
- MRAP2 (melanocortin 2 receptor accessory protein 2)
- NOS1 (nitric oxide synthase 1)
- POMC (proopiomelanocortin)
- PRKCA (protein kinase C alpha)
- PRKD1 (protein kinase D1)
- PRMT5 (protein arginine methyltransferase 5)
- VPS35 (VPS35 retromer complex component)
